Organism: Mus musculus
Source: Mouse Genome Informatics, Mammalian Phenotype annotations of single-gene genotypes

Genes whose perturbation gives this phenotype (8):
- Asic3 (acid-sensing ion channel 3): Asic3<tm1Pig>/Asic3<tm1Pig> PMID:12060708
- Esr2 (estrogen receptor 2 (beta)): Esr2<tm1Mma>/Esr2<tm1Mma> PMID:17980496
- Gria1 (glutamate receptor, ionotropic, AMPA1 (alpha 1)): Gria1<tm1Rsp>/Gria1<tm1Rsp> PMID:15541312
- Gria2 (glutamate receptor, ionotropic, AMPA2 (alpha 2)): Gria2<tm3.1Rsp>/Gria2<tm3.1Rsp> PMID:15541312
- Grin2a (glutamate receptor, ionotropic, NMDA2A (epsilon 1)): Grin2a<tm1.1Ppao>/Grin2a<tm1.1Ppao> PMID:21725314
- Kcna1 (potassium voltage-gated channel, shaker-related subfamily, member 1): Kcna1<tm1Tem>/Kcna1<tm1Tem> PMID:9718989
- Pitx3 (paired-like homeodomain transcription factor 3): Pitx3<eyl>/Pitx3<eyl> PMID:20033184
- Slc12a6 (solute carrier family 12, member 6): Slc12a6<tm1.1Garo>/Slc12a6<tm1.1Garo> PMID:22423107

Phenotype: decreased chemical nociceptive threshold
a lower than average concentration at which chemically induced pain sensation is first detectable
Identifier: MP:0008532
Synonyms: reduced chemical nociceptive threshold
Parent terms: is a abnormal chemical nociception; is a hyperalgesia
